Organism: Danio rerio
Source: ZFIN single-gene phenotypes, by affected structure or process
Aspect: zebrafish anatomy

Genes whose perturbation gives this phenotype (4):
- cthrc1a (collagen triple helix repeat containing 1a): (decreased adhesivity) AB + MO1-cthrc1a ZDB-PUB-190512-8
- cdk5rap3 (CDK5 regulatory subunit associated protein 3): (increased size) AB + MO1-cdk5rap3 ZDB-PUB-110518-46; (decreased amount) AB + MO1-cdk5rap3 ZDB-PUB-110518-46; (nucleus decreased amount) AB + MO1-cdk5rap3 ZDB-PUB-110518-46; 2 more
- depdc1b (DEP domain containing 1B): (cortical actin cytoskeleton increased thickness) WT + MO1-depdc1b ZDB-PUB-141203-28
- hs2st1a (heparan sulfate 2-O-sulfotransferase 1a): (increased size) AB + MO1-hs2st1a ZDB-PUB-120227-9; (increased size) AB + MO2-hs2st1a ZDB-PUB-120227-9

Phenotype: blastoderm cell
An undifferentiated cell produced by early cleavages of the fertilized egg (zygote).
Identifier: ZFA:0009177
Parent terms: is a anatomical entity; is a early embryonic cell; part of blastoderm
